# grp

Organism: Homo sapiens
Source: Harmonizome dataset GeneRIF Biological Term Annotations
Set type: biological term
Association: gene-biological term associations from literature-supported statements describing functions of genes
Measurement: association by literature curation

gastrin-releasing peptide. This gene encodes a member of the bombesin-like family of gastrin-releasing peptides. Its preproprotein, following cleavage of a signal peptide, is further processed to produce either the 27 aa gastrin-releasing peptide or the 10 aa neuromedin C. These smaller peptides regulate numerous functions of the gastrointestinal and central nervous systems, including release of gastrointestinal hormones, smooth muscle cell contraction, and epithelial cell proliferation. These peptides are also likely to play a role in human cancers of the lung, colon, stomach, pancreas, breast, and prostate. Alternative splicing results in multiple transcript variants encoding different isoforms. [provided by RefSeq, Jul 2008] (NCBI Entrez Gene Database, 2922)

Genes (17):
- ADAM17 (ADAM metallopeptidase domain 17)
- AREG (amphiregulin)
- CRABP1 (cellular retinoic acid binding protein 1)
- CYP2E1 (cytochrome P450 family 2 subfamily E member 1)
- EGFR (epidermal growth factor receptor)
- GRP (gastrin releasing peptide)
- GRPR (gastrin releasing peptide receptor)
- HGF (hepatocyte growth factor)
- HSP90B1 (heat shock protein 90 beta family member 1)
- HSPA5 (heat shock protein family A (Hsp70) member 5)
- LGALSL (galectin like)
- NEWENTRY
- NR3C1 (nuclear receptor subfamily 3 group C member 1)
- PTGS2 (prostaglandin-endoperoxide synthase 2)
- PTK2 (protein tyrosine kinase 2)
- RERG (RAS like estrogen regulated growth inhibitor)
- UCMA (upper zone of growth plate and cartilage matrix associated)
